Compound: COMPOUND 5 [TOMASSI ET AL., 2020]
Species: Homo sapiens
Database: DGIdb

Targets (4):
- PARP1 (poly(ADP-ribose) polymerase 1): inhibitor; GuideToPharmacology
- PARP2 (poly(ADP-ribose) polymerase 2): inhibitor; GuideToPharmacology
- TNKS (tankyrase): inhibitor; GuideToPharmacology
- TNKS2 (tankyrase 2): inhibitor; GuideToPharmacology
